Organism: Sus scrofa
Source: Gene Ontology annotations
Aspect: cellular component
Evidence codes: IBA biological aspect of ancestor; IEA electronic annotation; ISS sequence or structural similarity

Genes annotated directly (5):
- ATP6V1G2 (ATPase H+ transporting V1 subunit G2): part of, ISS; IBA
- ATP6V1B2 (ATPase H+ transporting V1 subunit B2): part of, IBA; IEA
- ATP6V1A (ATPase H+ transporting V1 subunit A): part of, IBA; IEA; ISS
- ATP6V1G1 (ATPase H+ transporting V1 subunit G1): part of, IBA; IEA
- ATP6V1H (ATPase H+ transporting V1 subunit H): part of, IEA; IBA; ISS

Genes annotated directly: part of, IBA (5):
- A0A5G2QGM6
- ATP6V1C1 (ATPase H+ transporting V1 subunit C1)
- ATP6V1C2 (ATPase H+ transporting V1 subunit C2)
- ATP6V1E2 (ATPase H+ transporting V1 subunit E2)
- ATP6V1G3 (ATPase H+ transporting V1 subunit G3)

GO term: vacuolar proton-transporting V-type ATPase, V1 domain
The V1 domain of a proton-transporting V-type ATPase found in the vacuolar membrane.
Identifier: GO:0000221
Synonyms: vacuolar hydrogen ion-transporting ATPase V1 domain
Parent terms: is a proton-transporting V-type ATPase, V1 domain; part of vacuolar proton-transporting V-type ATPase complex
